# decreased replication fork colocalization with nuclear pore complex

Organism: Schizosaccharomyces pombe
Source: PomBase single-locus phenotype annotations

A cellular process phenotype observed in the vegetative growth phase of the life cycle in which arrested replication forks do not colocalize with nuclear pore complexes (NPCs) longer than actively replicating forks. Normally, arrested replication forks relocate to NPCs as part of replication fork processing, and remain anchored at NPCs while recombination-dependent replication takes place.

Genes whose perturbation gives this phenotype (10):
- alm1 (nucleoporin Alm1): alm1delta (deletion, microscopy) PMID:38917328
- ctp1 (CtIP family endonuclease): ctp1delta (deletion, microscopy) PMID:33159083
- pku70 (Ku domain protein Pku70): pku70delta (deletion, microscopy) PMID:33159083
- pli1 (SUMO E3 ligase Pli1): pli1delta (deletion, microscopy) PMID:33159083
- pmt3 (small ubiquitin-like modifier pmt3): pmt3-KallR (amino_acid_mutation, Not assayed or wild type, microscopy) PMID:33159083; pmt3delta (deletion, microscopy) PMID:33159083; pmt3-D81R (amino_acid_mutation, Not assayed or wild type, microscopy) PMID:33159083; 1 more
- rad51 (RecA family recombinase RAD51): rad51delta (deletion, microscopy) PMID:33159083; rad51-II3A (amino_acid_mutation, Not assayed or wild type, microscopy) PMID:33159083
- rad52 (DNA recombination mediator Rad52 (previously Rad22)): rad52delta (deletion, microscopy) PMID:33159083
- rfp1 (SUMO-targeted ubiquitin-protein ligase subunit Rfp1): rfp1delta (deletion, microscopy) PMID:33159083
- rfp2 (SUMO-targeted ubiquitin-protein ligase subunit Rfp2): rfp2delta (deletion, microscopy) PMID:33159083
- slx8 (SUMO-targeted ubiquitin-protein ligase E3 Slx8): slx8-29 (unknown, Not assayed or wild type, microscopy) PMID:33159083

Identifier: FYPO:0007532
Synonyms: decreased replication fork colocalization with NPC; decreased replication fork colocalization with nuclear pore; decreased replication fork colocalization with nuclear pore complex during mitotic S phase; decreased replication fork colocalization with nuclear pore complex during vegetative growth; decreased replication fork relocation to nuclear pore complex; decreased replication fork relocation to nuclear pore complex during mitotic S phase
Parent terms: is a abnormal replication fork processing
